Organism: Homo sapiens
Source: Harmonizome dataset Allen Brain Atlas Prenatal Human Brain Tissue Gene Expression Profiles
Set type: tissue
Association: gene-tissue associations by differential expression of gene across tissues
Measurement: gene expression by microarray

High expression (295):
COA4 TENT5B EP400P1 BEGAIN LGALS9B LAIR2 KLHL30 MPV17L TTL KCNK4 PARN ANKAR TMEM140 PDSS2 LOC100131532 PSG11 TMEM253 DKFZP434F142 ZFP69B IRF4 RASD1 TMEM161B AKAP13 PPP2R2B TMEM25
PPDPFL CSN1S1 SPATA16 CD96 A4GNT SGK1 LOC100132240 HSF2BP ACOT6 CNST SV2C ATP7A C1QTNF2 LATS2 CEP15 SOCS7 SLC9A9 ZNF490 TNFSF15 MRPL32 GBGT1 KCNU1 DGKH RBBP9 SAMD15
FOCAD SEL1L2 GORASP2 GABRA2 GRIA1 LMOD3 LOC100131360 KLF4 PKP2 NCKAP5 KLHL42 INPP4A LINC00654 ZDHHC17 GAPT LOC645769 RNF146 SLC2A9 FOSL2 AACS PSCA P2RX1 OTUD6B UNC80 GNS
UBXN10 NRP1 FABP1 LOC646870 FICD KCNK13 PTP4A2 LHX6 FAM3D TIPE3 SST ERCC5 GNL1 LRRC55 ZC2HC1B HGF KIF12 MARCHF8 GPR83 TRIM65 THAP5 ZNF829 MTLN IL36A PLXNB3
DPP9 PCDH20 UAP1 LITATS1 PDGFC PTX3 LOC256374 BLID ESR2 TMEM233 POU2AF2 RHCE SREK1IP1 SEMA7A NOL7 LARP4 CLCN3 LOC148430 ACVR1B SRPX2 PDPK1 ANAPC2 MAN1A1 LOC399900 RNF11
ZBTB16 KCTD6 PCDH18 BEST1 SDK1 DNAH5 AADACL4 SPRR2A EREG DISC1 NLRC3 EIF2AK4 FAM162A SPRY4 TRPA1 POSTN IFT56 ZNF280C TOR1AIP2 MSTN MTMR1 ZNF79 LCMT2 PLEKHO2 BOK
FAM24B ADAMTS2 SLC38A2 LOC730268 TRIM48 MBOAT2 MAFK AK4 SEMA4D MED30 CAMP CLNK NPBWR1 RPS2P32 LINC00473 SYDE2 KCNAB1 ZDHHC23 BTBD9 MMP1 AKAP6 CATSPERB LRFN1 POLR3GL ZBTB20
ZDHHC13 ZNF541 BACH1 NALF2 BOLA2 ABCA13 PITX3 MIPOL1 RFTN1 FXYD2 RPS2 ANKRD30B POLR3G LOC440084 PRRG3 ZNF184 ZNF133 CHAT MXD1 ARSF DAPK1 EXOC4 PFKFB4 PCDHGB1 CCSAP
HTR3A TGM6 CDR2L CCNB1IP1 UGT2B11 ZNF597 EDC3 ZBED5 STX17-AS1 GDAP1 SLFN5 CCR5 ZCRB1 PURG GRK7 CACNA2D4 CFLAR KLRC4 TRPC6 SUGP1 KCNJ5-AS1 LINC01590 CYTL1 ZNF25 TAF13
LOC727799 SLC18A2 VCPIP1 NDUFAF4 FBXO11 DPY19L1 CA4 NFXL1 UTP3 ZNF252P DMRT2 DCPH1 BRAP SLC6A12 RAB30 ZKSCAN8P1 TMEM254 TTLL11 C1orf210 SCARA5 KNG1 TAS2R19 EHMT1 PIK3IP1 MC4R
FNBP1L CCNY PRDM8 APLF DYNLT1 ATF7 LOC100294033 UBXN2B COL20A1 CCDC136 FMC1 CCDC9 TRMT2B SILC1 PLAC8L1 ITSN2 TMPRSS4 PSD4 TAF4B LRAT CCDC7 RHAG HMGA1 ATP8A1 SHISA7
P2RY11 FOXI2 DEMA1 PGBD5 PPFIA3 RPH3A HNRNPUL2 CCR2 LCOR CSNK1A1P1 ZNF215 ZNF704 MTMR6 GAN ZDHHC24 NXPE3 SLC30A10 GBP5 TAC1 SEM1

Low expression (704):
SERPINB10, LOC100270746, LGALS4, SDK2, TBC1D10B, DBX1, TNFRSF10C, TSC22D2, CLEC11A, PIGV, FAM120C, ANKRD40CL, KRTAP13-4, TNFRSF10A, LOC727930, SLC6A9, CTSE, WNK4, GLUD2, GANC, TMPRSS7, OR4D10, VIPR1, KLK7, SLC35D1,
ELOA, TEX29, APOBEC3D, LOC401357, LOC441124, MBD1, PRRG4, LY6G6F, ABCA6, NPRL3, NUTM2E, SLC29A2, LINC01001, PITX2, KLK11, MINDY4, DOK7, NR5A2, SIRPB1, ACCS, SCAMP4, OR2S2, CLEC4E, RGS13, USP43,
KDELR3, CTRC, TAS2R31, ACE2, B3GAT1-DT, LINC02870, C20orf203, AFAP1-AS1, HCG9, IRGM, LINC01061, SOD3, LMAN1L, VENTX, COL27A1, OR4C15, SPINT3, KRTAP12-3, OR2C1, TRIM64EP, LOC100132304, ARMC2, CLC, TP53TG3, ABCC2,
ARHGEF38, LONP2, LOC730234, OPRD1, TYW5, SLC5A1, RHOG, FAM225B, TMPRSS11E, LNP1, MKRN2, OR2Y1, FIGNL2, C4A, GLUD1, FCAMR, MTCL1, OR1E1, IGSF23, PLEC, TCTN2, KCNK2, DEFB130A, KLHDC7B, CPB1,
GPR75, WNT6, GNA14, CXCL2, PATL1, GLE1, C2orf42, FZD4, PAPPA, OR2Z1, SERPINI2, STK11IP, MBOAT4, ALDH3B1, DCAF12, SLC20A2, TCL6, LTBP2, HNF4A, NCMAP, TGIF2LX, DEFB4A, P2RX2, DOC2GP, TAS2R40,
KRTAP25-1, KRTAP3-2, GDF15, NPAP1, ATP4A, IL15RA, CCNO, ITIH1, ELN, CRHR2, NLRC5, NMUR1, ADAM12, SIGLEC15, ZDHHC19, GJB7, RNF139, CCL21, ANKRD40, GBE1, CYP27A1, ZNF202, DNM1P46, THAP10, LCE2D,
KCTD7, KRTAP2-1, CDK18, CYP2F1, ARL11, OR2F1, TP53AIP1, ZNF264, GMNC, MAPK4, CYP17A1, ARHGAP27, CD27-AS1, DYNLL2, LOC100128164, PANK2, NXPH4, LOC100133150, CUX1, RERE, CICP22, GSTCD, CYP4Z2P, HAP1, ABCB10,
LOC441528, ZNF768, CLDN25, OAS2, DROSHA, SLC2A3P1, ZNRF2P1, C9orf50, HDAC10, OOEP, ZNF12, ZNF833P, LHX1, TTN, DNAAF8, TNFSF13, TMEM170A, A2ML1, SDC1, OR5V1, PRSS48, MCTP2, DCBLD2, GDF11, FAM8A1,
RAB1B, SCARA3, EDN3, CRNN, PEX10, PON1, P2RY2, PRAF2, PHEX, CADM2, HSH2D, FZD6, KCTD21, MLNR, RAD23B, HNRNPU, CCDC77, RGR, FHIP1A, SLC10A1, VWA3A, SNED1, PRSS54, ATL2, ZC3H12D,
TMEM105, CCDC187, CPLANE2, ZBTB11, MT4, LENG8, ZNF423, CDSN, REG1CP, OR13C4, TMEM236, NUP188, MAN2A2, PMEL, FBXL19-AS1, ZNF512, ATP1A1-AS1, IRX3, HNF1A, TEX44, CAPN2, SLC35G1, FHIP2A, P2RY6, CYP24A1,
LOC100130815, RABEPK, SLC6A4, LINC01191, ACP7, IL36G, CTAG1B, KRT35, AP1G2, FERMT2, TMEM63A, TLR10, C1QTNF8, AGR2, KLC2, CTSD, GLP2R, FCER1A, MYC, TPSAB1, SLC22A6, PTGES2-DT, CDK15, LENEP, PRDX3,
LOC100128922, OR7G3, CXorf65, ITGB7, REG3A, PAGE1, LTA, PRODH, PRKRIP1, NANOGNB, OR6K6, M1AP, HMX1, PFKFB1, METTL24, TAS2R20, HLA-DQB2, KCTD14, NANOG, HCRT, LOC100132977, CLIC3, SPATA3, MAML2, GML,
TCN1, LIPN, ZNF205, VPREB1, C9orf43, KSR1, AQP6, YPLR6490, CDH5, UPK3B, SPMIP4, SHARPIN, TBC1D27P, SYN1, KCNK6, OR6C65, TRDN, FGFRL1, DKFZP434A062, ADAM22, HTR3B, CD84, P4HA3, DPT, TASOR2,
OSM, FLJ23867, FTH1P14, ALX4, OR11H1, SCGB1C1, COL18A1, PLEKHG4B, GPR25, PTGIR, NCF1C, PATL2, ZNF584, PKD2, DENND4A, GGT1, ANKEF1, DRC5, CSAG3, MECP2, NAGLU, PGF, FOXD1, ZYG11A, LOC644083,
ZAN, BHMT, LOC100129831, GPR135, NUCB1, LYPD2, PCDH11X, FGF4, CBLN2, C11orf42, TNRC6C, CDH7, LCN1, METTL27, LOC100133315, SLC27A3, PATE3, KRTAP5-3, SYP, ANO9, ACKR4, CLDN14, SPMIP10, GPSM1, FLJ42627,
UMOD, OPN1SW, LUZP4, OTUD5, IL11RA, OR7D4, OR51T1, ABCA8, ZG16, SPATA46, ORMDL3, MAP3K11, C5orf47, DMWD, TWIST2, SGMS1, TMEM185B, OR10G7, BCL9L, ARHGAP9, CDKN2A-AS1, GPR32, MTARC2, MORC1, LYZL1,
IFI35, CCDC97, TMEM176A, LOC100131943, RGMA, LINC01000, FLJ31715, GYS1, FBN1, EXOC3L2, MAGEA12, FBLN2, RXFP4, CCT8L2, MAPK12, DNAAF3, OR5A2, KCNK5, USP2, ODF1, KCNE4, GABRP, BBS1, ANXA9, TRIM77,
HES7, TCOF1, CLEC1A, LOC388849, OR4D6, NKX6-1, OR4X1, LINC02875, JRK, YLPM1, KIAA1755, KLHL11, KRTAP6-3, MIP, AGTR1, EIF4G1, FAM167A-AS1, LAX1, RANBP17, CYP27C1, ZNF444, IGSF9B, TNRC18, RASSF3, JMJD1C-AS1,
ADAMTS16, TBX19, HDGF, DOCK3, TOR2A, LINC01559, LIM2, POU4F2, AMPD2, GRAMD2A, LHFPL7, NUP93, H2AB1, UBA7, AOX1, SLMAP, HUWE1, OR3A3, TRAPPC3L, SIK2, MYO9B, SLC7A5P2, CHMP4B, TMEM190, ATN1,
OR6V1, INTS1, GPR31, STYXL2, MROH6, OR13H1, VPS52, CCDC70, SLC5A4, AGBL4, LOC100130691, HEXA, SFMBT2, PRSS58, RPL13AP17, FOXN3-AS1, BTBD18, SEMG1, NCAM2, SLC25A46, F3, BCL6, PRDM15, LOC100130093, FADS6,
DDO, FPGS, FAT3, EXOC3L1, COL6A6, LSR, SLC10A2, EGR3, CPS1, MRGPRE, PTF1A, TMEM86A, SLC6A13, SCML2, SEMA6C, S1PR3, PFN1, CRYBA2, MYO18A, SLCO6A1, MPP7, LOC442113, ALLC, LILRA3, SSBP3,
NOC4L, DSC1, EPHX1, NPC1, RAET1K, LOC100128288, LOC729680, BARX1, CDH19, DYNLT2, SIRPB2, CGB2, HK3, CAPN6, CD300LD-AS1, SPRY3, TMEM179, KRTAP21-2, CTH, LOC401131, GNB3, PRR22, D2HGDH, OR10W1, PRIMA1,
GAL3ST4, TRIM55, LOC100128361, FUT5, NIPAL1, PVRIG, ABI3BP, MFRP, OR5H6, NRBF2, TAAR5, MUC20, ACR, SCGB2A2, RANBP10, BICRA, DGKQ, CHIA, MARK4, FZD3, SERINC5, CERS3, RFPL4B, KCND1, LCE4A,
APOL5, OR10V1, OR10A6, OR8G2P, COL6A3, C1QL4, MUC5AC, GFRAL, SCNN1G, ADAM33, KRTAP5-9, PAX2, P3H4, TMIGD2, DHH, OR2A4, OR2A2, LETM2, CDC42SE1, FSCN3, LINC00029, FBXL6, RBM44, TRIM9, GPR15,
NANOS2, ZNF446, ABCC13, CACNG4, EPHA7, SYNGR4, IRF2BPL, SHPK, TRIML2, MAPKAPK5, PROM1, ABCF1, RBM42, ESPNL, CD300LB, RBM19, SF3A1, DNAJB3P, GPR142, MMACHC, SMOC2, ERICH6, OR7A17, DOT1L, IL9R,
LOC729222, APRG1, RHOD, MAN1A2, RRH, CYB5D1, GGTLC2, OR5K4, ASS1, KRTAP5-11, OR8A1, MRM1, SPRED3, TRIM61, LILRB2, C1QTNF6, NFKB2, RLN3, ACCSL, RAB20, LRRFIP2, ANKRD23, VPS36, PKDREJ, P2RY4,
CCNJ, AAR2, NCR3, RGSL1, ISX, TAF9B, KIAA0319L, FUT8-AS1, SAP130, DLGAP1-AS2, SLC36A3, HOXA2, PLEKHM1, SOX10, DEFB1, LINC02076, MESTIT1, SIGLEC6, RXFP3, C11ORF48, ADRB1, PENK, ALOX15B, COX4I2, TEX15,
MIOX, IPO13, APOC3, PRDM7, MAGEB18, ZBTB22, UBQLNL, POU2AF3, CILP2, LINC00421, PSME4, OR1N1, DICER1-AS1, LINC00938, LINC00997, MMP19, ENPP7, NR2C1, SLC26A1, OR1A2, OR4A47, HDHD5-AS1, ABCC1, ATG4A, ABCD3,
OR2H2, CD72, PTPN22, CFAP47

Gene list: stratum oriens of rostral CA1
